Organism: Rattus norvegicus
Source: Gene Ontology annotations
Aspect: molecular function
Evidence codes: IBA biological aspect of ancestor; IEA electronic annotation; ISO sequence orthology; ISS sequence or structural similarity

Genes annotated directly (4):
- Apobr (apolipoprotein B receptor): enables, IBA; ISO
- Ldlr: enables, ISO
- Lrp8 (LDL receptor related protein 8): enables, IEA; ISO
- Vldlr: enables, ISS; ISO

GO term: very-low-density lipoprotein particle receptor activity
Combining with a very-low-density lipoprotein particle and delivering the very-low-density lipoprotein into the cell via endocytosis.
Identifier: GO:0030229
Synonyms: very-low-density lipoprotein receptor activity; VLDL receptor
Parent terms: is a lipoprotein particle receptor activity
